Organism: Rattus norvegicus
Source: Rat Genome Database disease ontology annotations
Evidence codes: ISO sequence orthology

Genes annotated directly (1):
- C5 (complement C5): ISO from CTD; ISO from OMIM; ISO from ClinVar PMID:17576681

Disease: complement component 5 deficiency
A complement deficiency that is characterized by susceptibility to recurrent bacterial infections especially to infections of enveloped organisms, and has material basis in mutation in the complement component 5 (C5) gene on chromosome 9q33.2 that encodes the fifth component of complenent, a part of the innate immune system.
Identifier: DOID:8158
Synonyms: C5D; C5 deficiency; dysfunction of the fifth component of complement (C5); Leiner disease
Parent terms: is a complement deficiency
